microRNA set: positive regulation of receptor signaling pathway via JAK-STAT (GO:0046427)
Species: Gallus gallus
Database: miEAA, GO Annotations indirect mature

microRNAs (1):
- gga-miR-146b-3p
